Organism: Homo sapiens
Source: Enrichr library UK Biobank GWAS v1
Set type: genes mapped to variants associated with a trait
Resource: https://www.ukbiobank.ac.uk/tag/gwas/

Genes (25):
- CDKN2B (cyclin dependent kinase inhibitor 2B)
- LPA (lipoprotein(a))
- EDNRA (endothelin receptor type A)
- SMG6 (SMG6 nonsense mediated mRNA decay factor)
- NAA25 (N-alpha-acetyltransferase 25, NatB auxiliary subunit)
- APOC1 (apolipoprotein C1)
- SERPINA1 (serpin family A member 1)
- ZEB2 (zinc finger E-box binding homeobox 2)
- FES (FES proto-oncogene, tyrosine kinase)
- TSPAN14 (tetraspanin 14)
- FURIN (furin, paired basic amino acid cleaving enzyme)
- HNRNPUL1 (heterogeneous nuclear ribonucleoprotein U like 1)
- FAM177B (family with sequence similarity 177 member B)
- PCSK9 (proprotein convertase subtilisin/kexin type 9)
- PCDH15 (protocadherin related 15)
- SURF6 (surfeit 6)
- WDPCP (WD repeat containing planar cell polarity effector)
- SUFU (SUFU negative regulator of hedgehog signaling)
- MORF4L1 (mortality factor 4 like 1)
- MRPS6 (mitochondrial ribosomal protein S6)
- CDH13 (cadherin 13)
- SH2B3 (SH2B adaptor protein 3)
- PSRC1 (proline and serine rich coiled-coil 1)
- IGF2R (insulin like growth factor 2 receptor)
- LDLR (low density lipoprotein receptor)

Set: Heart disease in father 20107 1
